# cytosol (part 2 of 2)

Organism: Drosophila melanogaster
Source: Gene Ontology annotations
Aspect: cellular component
Evidence codes: EXP inferred from experiment; HDA high-throughput direct assay; IBA biological aspect of ancestor; IC inferred by curator; IDA direct assay; IEA electronic annotation; IMP mutant phenotype; IPI physical interaction; ISM sequence model; ISS sequence or structural similarity; NAS non-traceable author statement; TAS traceable author statement

The part of the cytoplasm that does not contain organelles but which does contain other particulate matter, such as protein complexes.

Genes annotated directly, continued:
- tRNA:Glu-CTC-3-8: located in, IC PMID:26673694
- Imp: is active in, IBA | located in, IDA PMID:30635283
- tRNA:Lys-CTT-1-9 (transfer RNA:Lysine-CTT 1-9): located in, IC PMID:26673694
- larp: is active in, IBA | located in, IDA PMID:14668392; HDA PMID:25294944; IEA
- tRNA:iMet-CAT-2-1: located in, IC PMID:26673694
- ChAT: located in, NAS PMID:2723644
- Abl: located in, IDA PMID:11756472; IDA PMID:1295746; IDA PMID:17804420; HDA PMID:25294944; 2 more
- tRNA:Ser-CGA-1-3: located in, IC PMID:26673694
- Mad: is active in, IDA PMID:39494616 | located in, IDA PMID:17115029; IDA PMID:8681791; IDA PMID:9502724; IDA PMID:9502733; 1 more
- nudC: located in, HDA PMID:25294944
- bmm: located in, HDA PMID:25294944; IDA PMID:35132760
- tRNA:Asp-GTC-1-12: located in, IC PMID:26673694
- Not3: located in, IDA PMID:20504953; IEA
- tRNA:Glu-CTC-3-4: located in, IC PMID:26673694
- Gga: located in, IDA PMID:20067992
- Epp: located in, IDA PMID:17348005; ISS; IEA
- sina: located in, IDA PMID:2146028; IDA PMID:9334332
- t-Grip91: is active in, IDA PMID:34660584
- IntS11: located in, IDA PMID:36641752; IDA PMID:39032490; IEA
- tRNA:Leu-CAG-1-2: located in, IC PMID:26673694
- Ube3a: is active in, IBA | located in, IDA PMID:27232889
- tRNA:Trp-CCA-2-6 (transfer RNA:Tryptophan-CCA 2-6): located in, IC PMID:26673694
- tRNA:Arg-TCT-3-1: located in, IC PMID:26673694
- Nfs1: is active in, IBA | located in, IDA PMID:29491838
- Dcr-1: located in, IDA PMID:15918769; IDA PMID:15985611; IEA
- eIF3a: is active in, IBA | located in, HDA PMID:25294944; ISS PMID:10908586
- san: located in, IDA PMID:14653991
- tRNA:His-GTG-1-5: located in, IC PMID:26673694
- Mical: located in, NAS PMID:12367632
- Nubp1: is active in, NAS PMID:29491838; IBA | located in, ISS
- Smurf: located in, IDA PMID:25450375; IDA PMID:36641752
- tRNA:Asp-GTC-1-1: located in, IC PMID:26673694
- Tango10 (Transport and Golgi organization 10): located in, IDA PMID:16452979
- CG6180: located in, ISS PMID:19309003
- tRNA:Ser-AGA-1-1: located in, IC PMID:26673694
- tRNA:Glu-CTC-3-2: located in, IC PMID:26673694
- tRNA:Ala-AGC-2-8: located in, IC PMID:26673694
- Glys: located in, IDA PMID:30918052
- Nt5c: is active in, NAS PMID:33462198
- tRNA:Thr-AGT-1-3: located in, IC PMID:26673694
- Jupiter: located in, IDA PMID:16518797; HDA PMID:25294944
- Prx4: is active in, IBA | located in, IDA PMID:12356728
- Ifrd1: located in, HDA PMID:25294944
- Gfat1: is active in, IDA PMID:32615907
- tRNA:Cys-GCA-2-1: located in, IC PMID:26673694
- Jra: located in, IDA PMID:11509232; IDA PMID:22575490
- cta: is active in, TAS PMID:26345366
- fabp: is active in, IBA | located in, HDA PMID:25294944
- tRNA:Val-CAC-2-5: located in, IC PMID:26673694
- msk: is active in, IBA | located in, IDA PMID:11262240; HDA PMID:25294944
- Hus1-like: located in, IDA PMID:22666434
- lin-28: located in, IDA PMID:26487778
- crn: located in, IDA PMID:24603360
- vig: located in, HDA PMID:25294944
- Atg3: is active in, IBA | located in, IDA PMID:12753924
- dnc: located in, IDA PMID:28076795
- tRNA:Ser-GCT-1-1 (transfer RNA:Serine-GCT 1-1): located in, IC PMID:26673694
- t-Grip84 (testis-specific gamma-tubulin ring protein 84): is active in, IDA PMID:34660584
- PyK: located in, IDA PMID:14668392
- Akr1B: is active in, IBA | located in, HDA PMID:25294944
- HtrA2 (HTRA2-related serine protease): located in, IDA PMID:17557079
- tRNA:Asp-GTC-1-9: located in, IC PMID:26673694
- tRNA:Thr-AGT-1-6: located in, IC PMID:26673694
- tRNA:Asp-GTC-1-10: located in, IC PMID:26673694
- eRF1: is active in, IBA | located in, IDA PMID:38881530; IEA
- tRNA:Val-CAC-2-2: located in, IC PMID:26673694
- tRNA:Ile-AAT-1-8: located in, IC PMID:26673694
- tRNA:Phe-GAA-1-3: located in, IC PMID:26673694
- ck: located in, IDA PMID:33495456; IEA
- tRNA:Gly-TCC-1-1: located in, IC PMID:26673694
- M7BP: located in, IDA PMID:33495456
- tRNA:Leu-CAA-2-1: located in, IC PMID:26673694
- tRNA:Leu-CAG-1-3: located in, IC PMID:26673694
- sgg: is active in, IBA | located in, HDA PMID:25294944; IDA PMID:31189665; TAS
- cnk: located in, IDA PMID:16600911; TAS
- tRNA:Lys-TTT-1-1 (transfer RNA:Lysine-TTT 1-1): located in, IC PMID:26673694
- tRNA:Arg-TCG-3-1: located in, IC PMID:26673694
- tRNA:Thr-TGT-2-3: located in, IC PMID:26673694
- Sarm: located in, IDA PMID:36817462
- Prosbeta5: is active in, IBA | located in, HDA PMID:25294944
- Paics: is active in, IBA | located in, HDA PMID:25294944
- pelo: is active in, IC PMID:38881530
- tRNA:Ser-AGA-3-1: located in, IC PMID:26673694
- tRNA:Pro-AGG-1-5: located in, IC PMID:26673694
- eIF3c: located in, ISS PMID:10908586
- tRNA:Arg-TCG-4-1: located in, IC PMID:26673694
- tRNA:Arg-ACG-1-7: located in, IC PMID:26673694
- tRNA:Arg-CCT-1-3: located in, IC PMID:26673694
- chico: is active in, IBA | located in, IDA PMID:23590848; TAS
- tRNA:Asp-GTC-2-1: located in, ISM PMID:26673694
- CG4849: is active in, IBA | located in, ISS PMID:10908586
- tRNA:Trp-CCA-2-3: located in, IC PMID:26673694
- tRNA:Ala-AGC-2-11: located in, IC PMID:26673694
- for: located in, HDA PMID:25294944; IDA PMID:27098704
- CkIIalpha: is active in, IBA | located in, IDA PMID:12446764; IDA PMID:6298230; TAS
- tRNA:Thr-AGT-1-4: located in, IC PMID:26673694
- Thor: located in, IDA PMID:25179781; TAS
- t: located in, IDA PMID:17154266
- tRNA:Lys-TTT-2-5: located in, IC PMID:26673694
- lost: located in, HDA PMID:25294944
- tRNA:Lys-TTT-2-4 (transfer RNA:Lysine-TTT 2-4): located in, IC PMID:26673694
- tRNA:Leu-CAA-2-3: located in, IC PMID:26673694
- Mcad: located in, IDA PMID:29563254; IEA
- kat80: located in, HDA PMID:25294944
- stv: is active in, IBA | located in, HDA PMID:25294944
- tRNA:Thr-TGT-2-1: located in, IC PMID:26673694
- Cph: located in, HDA PMID:25294944
- tRNA:Gly-GCC-1-4: located in, IC PMID:26673694
- Gss2 (Glutathione synthetase 2): is active in, IBA | located in, IC
- PpD3: is active in, IBA | located in, HDA PMID:25294944
- tRNA:Lys-CTT-1-11: located in, IC PMID:26673694
- Ankrd49 (Ankrd49): located in, HDA PMID:25294944; IDA PMID:32750048; IEA
- viaf: is active in, NAS PMID:39480878 | located in, ISS
- tRNA:Glu-TTC-1-4: located in, IC PMID:26673694
- Tis11: is active in, IBA | located in, HDA PMID:25294944
- Crtc: located in, IDA PMID:15589160; IDA PMID:18460334
- tRNA:Ala-AGC-2-10: located in, IC PMID:26673694
- Adh: is active in, IBA | located in, IDA PMID:109448; IDA PMID:8353517
- cpx: located in, HDA PMID:25294944
- Ttd14: located in, IDA PMID:26509977; IEA
- tRNA:Ala-AGC-2-2: located in, IC PMID:26673694
- Elp3: located in, IDA PMID:22153374
- tRNA:Glu-CTC-3-7: located in, IC PMID:26673694
- Bdbt: located in, IDA PMID:24210908; IDA PMID:32750048; IDA PMID:36994075; IEA
- spdo (sanpodo): located in, IDA PMID:12919675
- mle: located in, IDA PMID:18360693
- tRNA:Gly-GCC-1-6: located in, IC PMID:26673694
- tRNA:Leu-CAA-1-1: located in, IC PMID:26673694
- rl: located in, IDA PMID:11782402; IDA PMID:1378625; IDA PMID:16308331; IDA PMID:16763554; 5 more
- tRNA:Gln-CTG-2-4: located in, IC PMID:26673694
- Roc2: located in, HDA PMID:25294944
- hop: is active in, IBA | located in, IDA PMID:18424141; TAS
- Chchd2: located in, HDA PMID:25294944
- Gclm: located in, IDA PMID:19036725
- CIAPIN1: is active in, NAS PMID:29491838 | located in, ISS
- Prx6a: is active in, IBA | located in, IDA PMID:11677042
- SelR: located in, HDA PMID:25294944
- Pink1 (PTEN-induced putative kinase 1): located in, IDA PMID:29456190; IEA
- Pp2A-29B: is active in, IDA PMID:39032490; IBA | located in, IDA PMID:18798690; IDA PMID:7844174; TAS
- gig: located in, IDA PMID:29144896; TAS
- CG14207: located in, HDA PMID:25294944
- Dnaaf4: is active in, IDA PMID:35873488
- tRNA:Arg-ACG-1-2: located in, IC PMID:26673694
- ss: located in, HDA PMID:25294944
- tRNA:Val-CAC-2-6: located in, IC PMID:26673694
- tRNA:iMet-CAT-1-5: located in, IC PMID:26673694
- tRNA:Gly-GCC-1-10: located in, IC PMID:26673694
- piwi: is active in, IDA PMID:31123065 | located in, HDA PMID:25294944; IDA PMID:31833223
- fs(1)Yb: located in, IDA PMID:31833223
- pix: is active in, IBA | located in, IDA PMID:17392269
- SoYb: located in, IDA PMID:31833223
- Cam: located in, HDA PMID:25294944
- tRNA:Glu-TTC-1-5 (transfer RNA:Glutamic acid-TTC 1-5): located in, IC PMID:26673694
- RpS9: located in, HDA PMID:25294944
- tRNA:Met-CAT-1-2: located in, IC PMID:26673694
- Rack1: is active in, IBA | located in, HDA PMID:25294944; IDA PMID:32467643
- Daxx: is active in, IBA | located in, IDA PMID:23593018; IEA
- krz: located in, IDA PMID:21437272; TAS
- Prx6c: is active in, IBA | located in, IDA PMID:11677042
- feo: located in, IDA PMID:15341744
- Dnaaf6: is active in, IDA PMID:35873488
- Rel (Relish): located in, IDA PMID:11400160; IDA PMID:14585960; TAS
- tRNA:Val-TAC-1-1: located in, IC PMID:26673694
- tRNA:Asp-GTC-1-8: located in, IC PMID:26673694
- tRNA:Ser-GCT-2-4: located in, IC PMID:26673694
- CkIIbeta: located in, IDA PMID:12446764; IDA PMID:6298230; TAS
- CG32814: located in, IDA PMID:37603128
- Prx6b: is active in, IBA | located in, IDA PMID:11677042
- tRNA:Ser-GCT-2-1: located in, IC PMID:26673694
- tRNA:Val-AAC-2-2: located in, IC PMID:26673694
- Pdk1: located in, HDA PMID:25294944; TAS
- tRNA:Val-TAC-1-2: located in, IC PMID:26673694
- cher: located in, HDA PMID:25294944
- Gel: located in, IDA PMID:8175883
- Pdcd4: is active in, IBA | located in, HDA PMID:25294944
- tRNA:Ile-AAT-1-2: located in, IC PMID:26673694
- Cat (Catalase): is active in, IDA PMID:11185567
- tRNA:Leu-AAG-1-2 (transfer RNA:Leucine-AAG 1-2): located in, IC PMID:26673694
- Cndp2: located in, IDA PMID:30885138
- vret: located in, IDA PMID:31833223
- Ccz1: located in, IDA PMID:23418349; IEA
- Rsph3: located in, IDA PMID:31281031
- tRNA:Leu-TAA-2-1: located in, IC PMID:26673694
- tRNA:Ala-AGC-2-7: located in, IC PMID:26673694
- tRNA:Lys-TTT-2-3: located in, IC PMID:26673694
- Smox: located in, IDA PMID:28315837; IEA
- CG6287: located in, IC
- tRNA:Cys-GCA-1-4: located in, IC PMID:26673694
- CycA: located in, IDA PMID:10607563
- tRNA:Thr-TGT-2-5: located in, IC PMID:26673694
- tRNA:Ile-AAT-1-3: located in, IC PMID:26673694
- Ufl1: is active in, TAS PMID:37086384
- tRNA:His-GTG-1-3 (transfer RNA:Histidine-GTG 1-3): located in, IC PMID:26673694
- tRNA:Asn-GTT-1-3: located in, IC PMID:26673694
- tRNA:Arg-TCG-3-3: located in, IC PMID:26673694
- pkaap: located in, IDA PMID:27190105
- tRNA:Pro-TGG-1-5: located in, IC PMID:26673694
- tRNA:Ala-CGC-1-1: located in, IC PMID:26673694
- tRNA:Thr-AGT-2-1 (transfer RNA:Threonine-AGT 2-1): located in, IC PMID:26673694
- tRNA:Gly-GCC-1-1: located in, IC PMID:26673694
- velo: located in, IDA PMID:34330981
- Dnaaf3: is active in, IDA PMID:34553759
- tRNA:Gly-TCC-1-2: located in, IC PMID:26673694
- dachs: located in, IDA PMID:16735478; TAS
- Sos (Son of sevenless): located in, IDA PMID:17114045; TAS
- dock: located in, NAS PMID:12702863; TAS
- TppII: is active in, IBA | located in, IDA PMID:9668104
- tRNA:Gly-TCC-2-2: located in, IC PMID:26673694
- fest: located in, IDA PMID:26443637
- tRNA:Asp-GTC-3-1 (transfer RNA:Aspartic acid-GTC 3-1): located in, IC PMID:26673694
- Vps16A: located in, IDA PMID:16046475
- pirk: located in, IDA PMID:18390723
- JMJD7: located in, IDA PMID:28701701; IEA
- mats: located in, IDA PMID:18245354; TAS; IEA
- CG7650: is active in, NAS PMID:39480878
- IntS9: located in, IDA PMID:36641752; IDA PMID:39032490; IEA
- Rap1: located in, IDA PMID:26481064
- Tango2: located in, IDA PMID:16452979
- brat: located in, IDA PMID:16564014
- tRNA:Ile-AAT-1-1: located in, IC PMID:26673694
- Dyrk2: located in, IDA PMID:12786602
- St4: located in, NAS PMID:18256476
- tRNA:Val-CAC-2-1: located in, IC PMID:26673694
- tRNA:Ser-AGA-2-1: located in, IC PMID:26673694
- Rab40 (Rab40): located in, IDA PMID:34469730

Genes annotated directly: located in, TAS (84):
- 14-3-3epsilon (14-3-3epsilon)
- 14-3-3zeta (14-3-3zeta)
- arm (armadillo)
- ben (bendless)
- bsk (basket)
- capt (capulet)
- Cka (Connector of kinase to AP-1)
- CkIalpha (Casein kinase Ialpha)
- DAAM (Dishevelled Associated Activator of Morphogenesis)
- dgo (diego)
- Dredd (Death related ced-3/Nedd2-like caspase)
- Dsor1 (Downstream of raf1)
- eff (effete)
- ena (enabled)
- Fadd (Fas-associated death domain)
- frtz (fritz)
- Gug (Grunge)
- hep (hemipterous)
- hh (hedgehog)
- IKKbeta (I-kappaB kinase beta)
- imd (immune deficiency)
- jet (jetlag)
- key (kenny)
- ksr (kinase suppressor of ras)
- lft (lowfat)
- lgs (legless)
- Mbs (Myosin binding subunit)
- mib1 (mind bomb 1)
- Mlc-c (Myosin light chain cytoplasmic)
- mnd (minidiscs)
- mTor (mechanistic Target of rapamycin)
- Myd88 (Myd88)
- MYPT-75D (Myosin phosphatase targeting subunit 75D)
- ncd (non-claret disjunctional)
- neur (neuralized)
- par-1 (par-1)
- PDZ-GEF (PDZ domain-containing guanine nucleotide exchange factor)
- Pi3K21B (Pi3K21B)
- Pi3K92E (Phosphatidylinositol 3-kinase 92E)
- pk (prickle)
- pll (pelle)
- Prosalpha1 (Proteasome alpha1 subunit)
- Prosalpha2 (Proteasome alpha2 subunit)
- Prosalpha4 (Proteasome alpha4 subunit)
- Prosalpha5 (Proteasome alpha5 subunit)
- Prosalpha6 (Proteasome alpha6 subunit)
- Prosalpha7 (Proteasome alpha7 subunit)
- Ptp61F (Protein tyrosine phosphatase 61F)
- Rac1 (Rac1)
- Raf (Raf oncogene)
- rasp (rasp)
- Rassf (Ras association family member)
- RhoGAP93B (Rho GTPase activating protein at 93B)
- Roc1a (Regulator of cullins 1a)
- RpL40 (Ribosomal protein L40)
- Rpn1 (Regulatory particle non-ATPase 1)
- Rpn10 (Regulatory particle non-ATPase 10)
- Rpn11 (Regulatory particle non-ATPase 11)
- Rpn12 (Regulatory particle non-ATPase 12)
- Rpn2 (Regulatory particle non-ATPase 2)
- Rpn3 (Regulatory particle non-ATPase 3)
- Rpn5 (Regulatory particle non-ATPase 5)
- Rpn6 (Regulatory particle non-ATPase 6)
- Rpn7 (Regulatory particle non-ATPase 7)
- Rpn8 (Regulatory particle non-ATPase 8)
- RpS27A (Ribosomal protein S27A)
- Rpt1 (Regulatory particle triple-A ATPase 1)
- Rpt2 (Regulatory particle triple-A ATPase 2)
- Rpt3 (Regulatory particle triple-A ATPase 3)
- Rpt4 (Regulatory particle triple-A ATPase 4)
- Rpt5 (Regulatory particle triple-A ATPase 5)
- Rpt6 (Regulatory particle triple-A ATPase 6)
- Sem1 (Suppressor of exocyst mutations 1)
- SkpA (SKP1-related A)
- slmb (supernumerary limbs)
- sqh (spaghetti squash)
- Src42A (Src oncogene at 42A)
- Tab2 (TAK1-associated binding protein 2)
- Tak1 (TGF-beta activated kinase 1)
- Ubi-p63E (Ubiquitin-63E)
- Uch-L5 (Ubiquitin carboxy-terminal hydrolase L5)
- Uev1A (Ubiquitin-conjugating enzyme variant 1A)
- Usp14 (Ubiquitin specific protease 14)
- wek (weckle)

Genes annotated directly: located in, IEA (111):
- AIMP2 (aaRS-interacting multifunctional protein 2)
- Ak2 (Adenylate kinase 2)
- Arf1 (ADP ribosylation factor 1)
- Arfip (Arfaptin)
- ArgRS (Arginyl-tRNA synthetase)
- Arl5 (ADP-ribosylation factor-like 5)
- Art3 (Arginine methyltransferase 3)
- Atg17 (Autophagy-related 17)
- aub (aubergine)
- brun (brunelleschi)
- capu (cappuccino)
- CCT2 (Chaperonin containing TCP1 subunit 2)
- Cdep (Chondrocyte-derived ezrin-like domain containing protein)
- CG10254 (uncharacterized protein)
- CG13784 (uncharacterized protein)
- CG15012 (uncharacterized protein)
- CG15099 (uncharacterized protein)
- CG17219 (uncharacterized protein)
- CG17660 (uncharacterized protein)
- CG2747 (uncharacterized protein)
- CG30423 (uncharacterized protein)
- CG32147 (uncharacterized protein)
- CG33635 (uncharacterized protein)
- CG3632 (uncharacterized protein)
- CG4074 (uncharacterized protein)
- CG42813 (uncharacterized protein)
- CG42814 (uncharacterized protein)
- CG5934 (uncharacterized protein)
- CG6051 (uncharacterized protein)
- CG7215 (uncharacterized protein)
- CG9067 (uncharacterized protein)
- CG9117 (uncharacterized protein)
- Cln3 (Cln3)
- Cnot4 (CCR4-NOT transcription complex subunit 4)
- comm (commissureless)
- Dark (Death-associated APAF1-related killer)
- Doa (Darkener of apricot)
- dor (deep orange)
- Drp1 (Dynamin related protein 1)
- eIF2Balpha (eukaryotic translation initiation factor 2B subunit alpha)
- eIF2Bbeta (eukaryotic translation initiation factor 2B subunit beta)
- eIF2Bdelta (eukaryotic translation initiation factor 2B subunit delta)
- eIF2gamma (eukaryotic translation initiation factor 2 subunit gamma)
- FAM21 (Family with sequence similarity 21)
- g (garnet)
- GCC185 (GRIP and coiled-coil domain containing 185 kDa)
- GEFmeso (Guanine nucleotide exchange factor in mesoderm)
- Hyccin (hyccin)
- IPIP (Inositol phosphatase interacting protein)
- Klp3A (Kinesin-like protein at 3A)
- l(2)gd1 (lethal (2) giant discs 1)
- Lrrk (Leucine-rich repeat kinase)
- LysRS (Lysyl-tRNA synthetase)
- Mcm5 (Minichromosome maintenance 5)
- Mkk4 (MAP kinase kinase 4)
- mon2 (monensin sensitivity 2)
- mop (myopic)
- obe (obelus)
- Pcmt (Protein-L-isoaspartate (D-aspartate) O-methyltransferase)
- Pmvk (Phosphomevalonate kinase)
- Ppat-Dpck (Bifunctional Phosphopantetheine adenylyltransferase - Dephospho-CoA kinase)
- Pyroxd1 (Pyridine nucleotide-disulfide oxidoreductase domain 1)
- Rab14 (Rab14)
- Rab5 (Rab5)
- Rab6 (Rab6)
- Rab9 (Rab9)
- RagC-D (Ras-related GTP binding C/D)
- Rcd-1 (Required for cell differentiation 1)
- Rheb (Ras homolog enriched in brain)
- Rm62 (Rm62)
- RpL36 (Ribosomal protein L36)
- RpS21 (Ribosomal protein S21)
- RpS26 (Ribosomal protein S26)
- RpS29 (Ribosomal protein S29)
- Sara (Smad anchor for receptor activation)
- scat (scattered)
- Sec23 (Secretory 23)
- sicily (severe impairment of CI with lengthened youth)
- SIDL (Shal Interactor of Di-Leucine Motif)
- SmB (Small ribonucleoprotein particle protein SmB)
- SmD2 (Small ribonucleoprotein particle protein SmD2)
- SmD3 (Small ribonucleoprotein particle protein SmD3)
- SmE (Small ribonucleoprotein particle protein SmE)
- SmF (Small ribonucleoprotein particle protein SmF)
- Snapin (SNAP associated protein)
- SNRPG (Small nuclear ribonucleoprotein G)
- Snx1 (Sorting nexin 1)
- Snx3 (Sorting nexin 3)
- Snx6 (Sorting nexin 6)
- Srp68 (Signal recognition particle 68)
- Srp9 (Signal recognition particle 9)
- Sys1 (Sys1 golgi trafficking protein)
- Syx6 (Syntaxin 6)
- TBC1D23 (TBC1 domain family member 23)
- TBC1D5 (TBC1 domain family member 5)
- TBC1d7 (TBC1 domain family member 7)
- TP53INP (Tumor protein p53 inducible nuclear protein)
- Trs20 (TRAPP subunit 20)
- trus (toys are us)
- Vps26 (Vacuolar protein sorting 26)
- Vps29 (Vacuolar protein sorting 29)
- Vps35 (Vacuolar protein sorting 35)
- Vps50 (Vacuolar protein sorting 50)
- Vps51 (Vacuolar protein sorting 51)
- Vps52 (Vacuolar protein sorting 52)
- Vps53 (Vacuolar protein sorting 53)
- Vti1a (Vesicle transport through interaction with t-SNAREs 1a)
- wash (washout)
- wkd (whacked)
- Ykt6 (YKT6 v-SNARE)
- Zfrp8 (Zinc finger protein RP-8)

Genes annotated directly: is active in, IBA (275):
Hsp70Ab, tun, Cbp53E, Prosbeta5R1, CG17224, futsch, RIOK2, PNPase, ssx, CG9578, CG10184, Hsp70Aa, Prx3, CG12766, CG3939, HDAC6, betaNACtes6, CG4836, CysRS, Rep, CG8379, Strip, CG8353, CG33230, Gpdh2,
CG13630, cuff, Mtap, CG6769, CG32099, CG14721, CG31115, CG43367, stnB, mAcon2, dod, CG12010, CG13088, Nmt, CG31674, CG6299, CG12896, Tap42, CG12321, fbl, CG9588, Atox1, Dph4, Prosbeta4R2, CG3534,
Rad23, mAcon1, CG3223, Prosbeta4R1, PKD, CG32845, Prosbeta2R1, Adk1, Pex6, Pask, DhpD, CG7560, CG31528, Txl, Ts, CG1513, Hou, janA, Elp1, CG4393, UK114, Hsc70-2, Nadk1b, CG30392, faf,
axed, CG16758, CG33672, CG6701, CG3788, La, CG9331, Aduk, wuho, CG8360, CG13369, rdgC, CG3492, p23, CG13124, CG10602, csul, CG9010, RanGAP, RIOK1, Pka-C3, puf, Hex-t2, Lsd-1, CG42383,
CG9961, CG3860, CG15236, CG5321, uri, Hsp68, wrd, Usp12-46, Yod1, DnaJ-H, Pdxk, Tcs5, CG8635, CG1416, RpS18, Pka-R2, Apt1, janB, Srp54k, Rai1, CG5446, lute, betaNACtes2, CG12069, CG2528,
Osbp, scny, Uros2, AhcyL2, Hsc70-1, betaNACtes3, Prosbeta2R2, Prosbeta5R2, Mvb12, Ak1, CG31673, CG10565, CG5001, RhoGEF3, SerRS, Usp30, Rabex-5, CG12099, Sxl, Rab3-GEF, bur, CG17010, CG2887, eEF1beta, Impbeta11,
CG2767, AP-2mu, Ns3, Prx1, Atg1, Hsp70Bc, UbcE2M, Setd3, Uba5, Hsp70Bbb, Tina-1, CG8349, MCTS1, cl, PSMG1, CG7029, AhcyL1, Nos, CG11151, CG18128, CG3793, Ald2, CG2811, eIF2D, CG5721,
Hex-t1, Tctp, Prosalpha3, Orp8, Helz, Pfrx, CG5828, DnaJ-1, GlnRS, Ubc7, wdb, Trxr2, Hsp83, CG8401, CG6083, CYLD, l(3)80Fj, betaNACtes1, Fpps, CG11444, betaNACtes4, pug, Frl, Elp5, CRMP,
CG9436, CG8891, CG7148, ocn, CG13926, bic, CG17068, CG7182, spri, CG14630, eEF1delta, CG11596, CG5355, CG4612, CG32568, CG18659, CG10694, CG4390, RnrS, Hsp70Bb, CG5445, CG5726, euc, DUBAI, Droj2,
Usp5, CG15767, PDCD-5, CG6330, AsnS, CG17327, uncNacbeta, AspRS, CG2765, Vps28, Mvk, Fpgs2, CG4438, Pepck2, Adk3, arg, Pka-C2, Gyf, p47, ubl, CG18467, Prosalpha3T, Pka-R1, Usp16-45, Usp1,
CG8841, CG11168, Ide, Secp43, r, sau, CG1307, LTV1, CG10863, CG6923, Sh3beta, CG3544, Fdh, Hsp70Ba, RpS3A, Bet3, CG9853, Argl, Cpr, Uros1, rg, Pbgs, fmt, CG1236, CG12020

Genes annotated directly: is active in, IBA | located in, ISS (26):
CG14969, Hex-C, Adsl, strat, Gapdh2, Ctu2, CG4238, cin, CG13667, Ahcy, Fpgs1, Gapdh1, Naprt, Hex-A, Dph3, CG6567, fbp, CG4752, CG10638, Larp4B, Rich, Spag1, Gnmt, Srx, CG18662,
Gpdh3

Genes annotated directly: is active in, IBA | located in, TAS (14):
- dsh (dishevelled)
- mts (microtubule star)
- mwh (multiple wing hairs)
- Prosbeta1 (Proteasome beta1 subunit)
- Prosbeta2 (Proteasome beta2 subunit)
- Prosbeta3 (Proteasome beta3 subunit)
- Prosbeta4 (Proteasome beta4 subunit)
- Prosbeta6 (Proteasome beta6 subunit)
- Prosbeta7 (Proteasome beta7 subunit)
- Pten (Phosphatase and tensin homolog)
- puc (puckered)
- RhoGAPp190 (Rho GTPase activating protein p190)
- RhoGDI (RhoGDI)
- Rpn9 (Regulatory particle non-ATPase 9)

Genes annotated directly: is active in, IC (15):
- Adi1 (Acireductone dioxygenase 1)
- CG11134 (uncharacterized protein)
- CG11334 (uncharacterized protein)
- CG12016 (uncharacterized protein)
- CG14105 (uncharacterized protein)
- e (ebony)
- Enoph (Enolase-phosphatase)
- Gmppa (GDP-mannose pyrophosphorylase A)
- Gnpnat (Glucosamine-phosphate N-acetyltransferase)
- Naam (Nicotinamide amidase)
- Nadsyn (NAD synthetase)
- nst (nesthocker)
- Odc1 (Ornithine decarboxylase 1)
- sgl (sugarless)
- Srr (Serine racemase)

Genes annotated directly: is active in, ISS (30):
- Gmd (GDP-mannose 4,6-dehydratase)
- GstZ2 (Glutathione S transferase Z2)
- NANS (N-acetylneuraminic acid synthase)
- CG18473 (uncharacterized protein)
- Eno (Enolase)
- CG5103 (uncharacterized protein)
- CG1847 (uncharacterized protein)
- Papss (PAPS synthetase)
- CG15771 (uncharacterized protein)
- Gtpx (Glutathione peroxidase homolog with thioredoxin peroxidase activity)
- GstZ1 (Glutathione S transferase Z1)
- Sms (Spermine synthase)
- mst (misato)
- CG7322 (uncharacterized protein)
- Gmppb (GDP-mannose pyrophosphorylase B)
- Tps1 (Trehalose-6-phosphate synthase 1)
- Had1 (beta Hydroxy acid dehydrogenase 1)
- Flad1 (Flavin adenine dinucleotide synthetase 1)
- Had2 (beta Hydroxy acid dehydrogenase 2)
- CG9674 (uncharacterized protein)
- Rpi (Ribose-5-phosphate isomerase)
- Flad2 (Flavin adenine dinucleotide synthetase 2)
- Tpi (Triose phosphate isomerase)
- CG8206 (uncharacterized protein)
- CG13334 (uncharacterized protein)
- Galt (Galactose-1-phosphate uridylyltransferase)
- CG6321 (uncharacterized protein)
- AGBE (1,4-Alpha-Glucan Branching Enzyme)
- CG9485 (uncharacterized protein)
- Hmbs (Hydroxymethylbilane synthase)

Genes annotated directly: located in, ISS (80):
- aay (astray)
- AOX1 (Aldehyde oxidase 1)
- Argk2 (Arginine kinase 2)
- Atg4a (Autophagy-related 4a)
- Atg4b (Autophagy-related 4b)
- Bhmt (Betaine-homocysteine S-methyltransferase)
- CDK2AP1 (CDK2-associated protein 1)
- CG10352 (uncharacterized protein)
- CG10365 (uncharacterized protein)
- CG10467 (uncharacterized protein)
- CG10621 (uncharacterized protein)
- CG10996 (uncharacterized protein)
- CG1116 (uncharacterized protein)
- CG11249 (uncharacterized protein)
- CG11291 (uncharacterized protein)
- CG11899 (uncharacterized protein)
- CG12229 (uncharacterized protein)
- CG12241 (uncharacterized protein)
- CG13893 (uncharacterized protein)
- CG15120 (uncharacterized protein)
- CG15529 (uncharacterized protein)
- CG17349 (uncharacterized protein)
- CG17746 (uncharacterized protein)
- CG1812 (uncharacterized protein)
- CG18814 (uncharacterized protein)
- CG1983 (uncharacterized protein)
- CG2540 (uncharacterized protein)
- CG2680 (uncharacterized protein)
- CG2964 (uncharacterized protein)
- CG31140 (uncharacterized protein)
- CG32264 (uncharacterized protein)
- CG32444 (uncharacterized protein)
- CG32445 (uncharacterized protein)
- CG42458 (uncharacterized protein)
- CG4842 (uncharacterized protein)
- CG4988 (uncharacterized protein)
- CG5493 (uncharacterized protein)
- CG7069 (uncharacterized protein)
- CG7328 (uncharacterized protein)
- CG7362 (uncharacterized protein)
- CG7423 (uncharacterized protein)
- CG7550 (uncharacterized protein)
- CG8031 (uncharacterized protein)
- CG9231 (uncharacterized protein)
- CG9886 (uncharacterized protein)
- Ctu1 (Cytosolic thiouridylase subunit 1)
- Dcp-1 (Death caspase-1)
- eIF3e (eukaryotic translation initiation factor 3 subunit e)
- FASN1 (Fatty acid synthase 1)
- Fkbp12 (FK506-binding protein 12kD)
- GAPcenA (GTPase activating protein and centrosome-associated)
- Gk1 (Glycerol kinase 1)
- Gk2 (Glycerol kinase 2)
- Glo1 (Glyoxalase 1)
- Gmer (GDP-4-keto-6-deoxy-D-mannose 3,5-epimerase/4-reductase)
- Gs2 (Glutamine synthetase 2)
- HIP (Hsc/Hsp70-interacting protein)
- HIP-R (Hsc/Hsp70-interacting protein related)
- Hmgcl (3-Hydroxymethyl-3-methylglutaryl-CoA lyase)
- Hn (Henna)
- jdp (jdp)
- mrj (mrj)
- Naxd (NAD(P)HX dehydratase)
- Naxe (NAD(P)HX epimerase)
- Oat (Ornithine aminotransferase precursor)
- Oga (O-GlcNAcase)
- Pfk (Phosphofructokinase)
- POSH (Plenty of SH3s)
- Rsph1 (Radial spoke head protein 1)
- Smg6 (Smg6)
- sxc (super sex combs)
- Tnpo (Transportin)
- Tpr2 (Tetratricopeptide repeat protein 2)
- Trhn (Tryptophan hydroxylase neuronal)
- Trm7-32 (tRNA methyltransferase 7-32)
- Trm7-34 (tRNA methyltransferase 7-34)
- tzn (tenzing norgay)
- v (vermilion)
- Wdr81 (WD repeat domain 81)
- Xpc (Xeroderma pigmentosum, complementation group C)

Genes annotated directly: is active in, ISS; IBA (18):
CG10814 CG6345 CG7059 mmy Mpi Nadk1a Pepck1 Pgd Pgk Pglym78 Pglym87 Pmm2 Rpe Sam-S SamDC Sodh1 Sodh2 SpdS

Genes annotated directly: located in, TAS; IEA (9):
per N Pp1-13C Cul1 Diap1 Pp1-87B Pak Pp1alpha-96A Diap2

Genes annotated directly: is active in, IC; IBA (4):
- Pgls (6-phosphogluconolactonase)
- Pgm1 (Phosphoglucose mutase 1)
- Gale (UDP-galactose 4'-epimerase)
- Galk (Galactokinase)

Genes annotated directly: is active in, IBA | located in, IEA (14):
- CG15456 (uncharacterized protein)
- CG3008 (uncharacterized protein)
- park (parkin)
- BHD (Birt-Hogg-Dube)
- MetRS (Methionyl-tRNA synthetase)
- Pex1 (Peroxin 1)
- Urod (Uroporphyrinogen decarboxylase)
- Atg13 (Autophagy-related 13)
- su(r) (suppressor of rudimentary)
- icln (icln)
- alph (alphabet)
- Nil (Nilkantha)
- CG7140 (uncharacterized protein)
- Mvd (Mevalonate diphosphate decarboxylase)

Genes annotated directly: is active in, IBA | located in, ISS; IEA (6):
Ass, ATPCL, CG11089, Gapvd1, l(1)G0196, Ltn1

Genes annotated directly: located in, ISS; IEA (4):
Cep89 CG42496 CG7546 Rnf146

Complexes and other annotated entities (3):
- Retromer complex: located in, IEA
- GARP tethering complex, Vps54 variant: located in, IEA
- GARP tethering complex, Vps50 variant: located in, IEA

Further genes annotated to more specific terms (204):
5SrRNA:CR33374, RpS15Ab, fh, RpL18, RpL13A, RpL35A, 5SrRNA:CR33391, Gyc88E, RpS15Aa, RpL22, 5SrRNA:CR33394, RpL32, RpL19, RpS5b, RpS16, 5SrRNA:CR33387, comt, Gycbeta100B, 5SrRNA:CR33380, RnrL, inc, 5SrRNA:CR33399, 5SrRNA:CR33432, 5SrRNA:CR33401, RpL22-like,
5SrRNA:CR33445, 5SrRNA:CR33431, RpL38, RpL18A, 5SrRNA:CR33365, RpL14, 5SrRNA:CR33446, RpL7A, bcn92, RpS14a, RpL39, RpL34b, RpS5a, RpL24, 5SrRNA:CR33368, RpL9, 5SrRNA:CR33379, 5SrRNA:CR33377, 5SrRNA:CR33434, 5SrRNA:CR33364, RpL5, CCT8, 5SrRNA:CR33402, IscU, RpL10Ab,
RpL12, 5SrRNA:CR33423, 5SrRNA:CR33440, RpL29, 5SrRNA:CR33358, RpL37-2, RpL7-like, RpS10b, 5SrRNA:CR33406, 5SrRNA:CR33395, 5SrRNA:CR33439, 5SrRNA:CR33421, 5SrRNA:CR33447, RpS11, RpLP1, 5SrRNA:CR33383, RpLP0-like, 5SrRNA:CR33373, RpL17, sta, RpL10Aa, RpL31, RpS28b, 5SrRNA:CR33370, 5SrRNA:CR33450,
RpL7, 5SrRNA:CR33413, 5SrRNA:CR33376, 5SrRNA:CR33404, 5SrRNA:CR33367, Sgt, RpL23, 5SrRNA:CR33408, RpS6, RpS2, 5SrRNA:CR33407, RpS4, RpL27, CG1371, RpL8, 5SrRNA:CR33362, RpL27A, 5SrRNA:CR33449, 5SrRNA:CR33393, RpS19b, RpL34a, 5SrRNA:CR33388, 5SrRNA:CR33422, 5SrRNA:CR33382, RpS27,
RpL24-like, ND-ACP, 5SrRNA:CR33397, RpL37A, 5SrRNA:CR33372, RpL35, 5SrRNA:CR33433, Cbp80, 5SrRNA:CR33448, 5SrRNA:CR33390, CCT3, CG11700, RpL13, 5SrRNA:CR33359, 5SrRNA:CR33360, 5SrRNA:CR33410, CG12725, CG32075, RpS24, RpS7, 5SrRNA:CR33389, 5SrRNA:CR33354, RpS12, 5SrRNA:CR33411, 5SrRNA:CR33429,
Gyc89Da, 5SrRNA:CR33409, RpL23A, 5SrRNA:CR33437, RpS28a, 5SrRNA:CR33412, Dronc, 5SrRNA:CR33452, 5SrRNA:CR33381, 5SrRNA:CR33378, 5SrRNA:CR33396, 5SrRNA:CR33426, 5SrRNA:CR33427, 5SrRNA:CR33385, CCT6, RpS15, RpL6, RpS3, RpL11, 5SrRNA:CR33386, 5SrRNA:CR33428, RpS20, RpS10a, CCT5, RpS13,
5SrRNA:CR33384, 5SrRNA:CR33353, Liprin-alpha, Gyc89Db, 5SrRNA:CR33357, RpLP2, RpS28-like, 5SrRNA:CR33435, 5SrRNA:CR33398, 5SrRNA:CR33366, RpL26, 5SrRNA:CR33424, RpL3, 5SrRNA:CR33369, 5SrRNA:CR33436, RpL15, syd, RpS30, RpS25, 5SrRNA:CR33418, 5SrRNA:CR33441, RpS19a, RpL36A, RpL37-1, 5SrRNA:CR33414,
5SrRNA:CR33451, RpL4, 5SrRNA:CR33438, Gycalpha99B, RpL28, RpL10, 5SrRNA:CR33415, 5SrRNA:CR33405, RpS14b, RpL30, 5SrRNA:CR33443, 5SrRNA:CR33444, 5SrRNA:CR33403, 5SrRNA:CR33425, 5SrRNA:CR33355, 5SrRNA:CR33400, RpL21, 5SrRNA:CR33419, Ubi-p5E, RpS8, 5SrRNA:CR33375, 5SrRNA:CR33430, Pef, 5SrRNA:CR33420, RpS17,
5SrRNA:CR33417, 5SrRNA:CR33392, 5SrRNA:CR33442, 5SrRNA:CR33361

Identifier: GO:0005829
Parent terms: is a cellular anatomical structure; part of cytoplasm
Child terms with annotated genes: phosphopyruvate hydratase complex (1); chaperonin-containing T-complex (8); 6-phosphofructokinase complex (1); ribonucleoside-diphosphate reductase complex (2); guanylate cyclase complex, soluble (5); IkappaB kinase complex (1); cytosolic ribosome (195); TSC1-TSC2 complex (3); apoptosome (2); ER membrane insertion complex (5); Las1 complex (1); presynaptic cytosol (6); postsynaptic cytosol (4); mCRD-mediated mRNA stability complex (1); molybdopterin adenylyltransferase complex (2); sulfurtransferase complex (9)
